Organism: Danio rerio
Source: Alliance of Genome Resources disease annotations
Evidence codes: IEA electronic annotation

Associated genes (4):
- tardbpa (TAR DNA binding protein a): marker via orthology, IEA based on TARDBP (Hsa)
- dctn1a (dynactin subunit 1a): marker via orthology, IEA based on DCTN1 (Hsa) | implicated via orthology, IEA based on DCTN1 (Hsa), DCTN1-p150 (Dme), Dctn1 (Mmu)
- dctn1b (dynactin subunit 1b): marker via orthology, IEA based on DCTN1 (Hsa) | implicated via orthology, IEA based on DCTN1 (Hsa), DCTN1-p150 (Dme), Dctn1 (Mmu)
- tardbpb (TAR DNA binding protein b): marker via orthology, IEA based on TARDBP (Hsa)

Disease: Perry syndrome
A syndrome characterized by parkinsonism, hypoventilation, depression, and weight loss and that has material basis in heterozygous mutation in the DCTN1 gene on chromosome 2p13.
Identifier: DOID:0060486
Synonyms: parkinsonism with alveolar hypoventilation and mental depression
Parent terms: is a autosomal dominant disease; is a Parkinsonism; is a syndrome; is a Hypoventilation
